Organism: Danio rerio
Source: FishEnrichr
Each entry lists genes linked to the term through PubMed papers that mention both.

positive regulation of fertilization (GO:1905516): mir155, sfrp5, 192346, gas6, gba1, tmsb4x
positive regulation of fibroblast growth factor receptor signaling pathway (GO:0045743): fgf8a, fgf3, fgfr1a, fgf10a, fgf24, fgf20a, cnpy1
positive regulation of hematopoietic progenitor cell differentiation (GO:1901534): pknox1.2, meis1b, hoxb4a, gata1a, supt5h
positive regulation of hematopoietic stem cell differentiation (GO:1902038): pknox1.2, meis1b, hoxb4a, gata1a, supt5h
positive regulation of macroautophagy (GO:0016239): sqstm1, traf6, ambra1b, ambra1a
positive regulation of mitotic cell cycle (GO:0045931): stat3, rad21a, smad3b, smad3a, runx1, runx3
positive regulation of myeloid cell differentiation (GO:0045639): pknox1.2, ccnd1, irf6, mych, tbk1, myd88, meis1b
positive regulation of myotube differentiation (GO:0010831): prmt5, carm1, sox6, prdm1a
positive regulation of neuron migration (GO:2001224): fgf3, dlx5a, dlx6a, fgf10a, leo1, elocb
positive regulation of protein catabolic process (GO:0045732): gli, ddx4, nlk1, tnpo2a, nanog
positive regulation of protein secretion (GO:0050714): mrap2b, uxs1, mc4r, gsk3ba, grnb, egfl6
positive regulation of skeletal muscle fiber differentiation (GO:1902811): nfixa, 192346, prmt5, carm1, sox6, prdm1a
positive regulation of striated muscle cell differentiation (GO:0051155): nfixa, 192346, cap2, six1b, sox6, prdm1a
posterior lateral line development (GO:0048916): smad5, cxcl12a, tgfb1a, hdac3, gle1, prnpa, prune2, snai1b
posterior lateral line nerve development (GO:0048918): cxcr4b, 192346, neurod1, gle1, prnpa, wnk1b, lbx2, cxcl12a
posterior lateral line neuromast deposition (GO:0048922): fgf3, dusp6, fgf10a, prnpa, lef1
posterior lateral line neuromast hair cell development (GO:0035677): hdac1, smad5, tgfb1a, canx, prnpa
posttranscriptional regulation of gene expression (GO:0010608): dre-mir-462, dre-mir-731, gata1a, hbae1.1, elavl1a, dhx16, glrx3, tnrc6a
potassium ion homeostasis (GO:0055075): atp1a1a.5, pth1a, gcm2, ap1b1, atp1a1a.2, cldnb, atp1a1a.1
potassium ion transport (GO:0006813): kcnj13, ap1b1, plxna3, slc8a4a, atp1a2a, atp1a1a.1, hnf1ba, cngk
pre-miRNA processing (GO:0031054): dre-mir-216a, wnt8a, rpl5a, snx5, dgcr8
primary miRNA processing (GO:0031053): dre-mir-216a, wnt8a, rpl5a, snx5, dgcr8
pronephric nephron tubule epithelial cell differentiation (GO:0035778): wt1a, notch1a, epcam, osr1, mecom
pronephros development (GO:0048793): wt1a, tbx2b, elmo1, epcam, brca2, wt1b, tbx2a, vhl
propionate catabolic process (GO:0019543): lpar3, 192346, olfm1a, olfm1b, enpp2
prostaglandin biosynthetic process (GO:0001516): ptger3, 192346, ptgs2a, ppardb, nr4a2b, amh, nr4a3, igf3
prostate gland development (GO:0030850): wnt4, eaf1, eaf2, erg, kdm6al
proteasomal protein catabolic process (GO:0010498): tp53, ofd1, jade1, amfra, nphp4, fbxw7, bbs1, bbs4
protein ADP-ribosylation (GO:0006471): synj1, arf5, pkd2, cep131, gbf1, bbs4, arl13b
protein N-linked glycosylation (GO:0006487): cad, ifi30a, pmm2, m17, scube1
protein acetylation (GO:0006473): nes, hdac1, prdx1, ep300a, hdac6, ep300b
protein complex oligomerization (GO:0051259): nod1, thbs4b, smn1, pard3ab, atat1, plxna3
protein farnesylation (GO:0018343): gngt1, hmgcs1, hmgcrb, prickle1b, chm
protein folding (GO:0006457): frzb, smyd1a, otol1a, cftr, dhfr
protein folding in endoplasmic reticulum (GO:0034975): igf1, xbp1, herpud2, prkcsh, pkd2
protein geranylgeranylation (GO:0018344): gngt1, hmgcs1, hmgcrb, prickle1b, chm
protein glycosylation in endoplasmic reticulum (GO:0033577): fktn, igf1, xbp1, nfe2l2a, pmm2, tspan36, asah2, fkrp
protein kinase B signaling (GO:0043491): akt1, nqo1, mapk1, nfe2l2a, akt2, mapk3
protein localization to Golgi apparatus (GO:0034067): 100034754, prkci, dync1h1, ticam1, pkd2, rspo1, pik3r4, rab6a
protein localization to Golgi membrane (GO:1903292): 100034754, prkci, dync1h1, pik3r4, rnf121, rab6a

Collection: GO Biological Process GeneRIF
